Organism: Homo sapiens
Source: ChEA3 tissue library, muscle
Content: genes co-expressed with the factor in samples of this tissue

Co-expressed genes (300):
SEC24D, ARCN1, SEC24A, SERP1, PRRC1, SEC63, CHSY1, GNB1, KIAA0753, ELOVL5, WASF2, KDELR2, ELF4, YWHAZ, PABPC1, GLI2, PITPNB, EDEM1, GPR107, AKT3, MYO9B, MAGED1, SND1, CDR2, MTMR2,
GANAB, RRBP1, TMEM214, MTHFD1L, NUS1, PTBP3, SLC7A1, ALDH18A1, KIF3C, TMEM39A, UBE2J1, ACTR2, SLC37A3, KDELR1, SEPTIN8, PXDN, CTBP2, ARF3, SSR1, TRAF3, ANKS6, SH3PXD2B, CMIP, TP53, SEC31A,
KIRREL1, PTPN9, TNFRSF10B, PTBP1, EML4, TFG, FGD1, PYCR1, SPRED2, SEC16A, SKI, GNA12, LPIN2, RAB31, AP2B1, MAP4K5, LPCAT1, SEPTIN6, CASK, SEC61A1, PGM3, XBP1, GORASP2, CSNK2A2, BET1L,
CBL, MYO6, ARHGEF10, NT5DC2, TLCD3A, MPZL1, ZDHHC9, SEPTIN2, RNF145, LUZP1, SOWAHC, LASP1, AFAP1, DEGS1, RCC2, TMEM248, LRRC59, BTG3, PTPRF, ABL1, PDIA3, DOCK1, GATAD2A, HSPA13, COPB1,
GNAQ, KCTD10, MARVELD1, PARVA, XXYLT1, SNX30, XPO6, CNN2, PAWR, AMPD2, ACTN1, JADE3, VAV2, CTNND1, STT3A, JOSD1, DPY19L3, ARF4, TRIM44, CDR2L, PLXNA3, SRP72, RAP1B, FAF2, ALG2,
ZMIZ1, IGF2BP2, HSP90B1, TMEM87B, PRKACB, TMEM263, MTPN, COPA, CMTM6, TES, GARS1, TMED10, GALNT10, FAM171A1, SPIN1, WIPF2, SEC23B, TSHZ3, SS18, PCK2, MBTPS1, SHTN1, CAP1, ACTB, PSAT1,
SH3BP4, GLT8D1, CNOT6, CDC42BPB, GFPT1, FKBP10, ADNP2, CYFIP1, KCTD15, TBL1X, SH3GL1, UBE2Z, CTTNBP2NL, HMGXB4, RAB1A, SLC31A1, SPTLC2, POFUT2, CAPRIN1, DCAF7, PPP1R18, MAML2, FKBP14, ACTG1, TRIM27,
TMED9, SPIN4, WWC2, PRMT2IP, TLE3, C11orf24, RUSF1, ASNS, PDCD6IP, TGOLN2, RNF24, DZIP1, ACLY, PAPOLA, VANGL1, IMPDH1, DAP, CDC50A, TTYH3, CKAP4, KHDRBS1, SLC39A7, MARCKS, NRAS, TM9SF3,
ZNF618, LRRC8A, PHGDH, USP48, CORO1C, EXT1, FBXO7, SMARCC1, KIF2A, GLG1, ARFGAP1, SIPA1L1, PLEKHG2, MSN, ERI1, USB1, SF3B2, C17orf107, CLSTN1, SV2A, FLNB, MYH9, GNAI2, CNN3, SRC,
KLF16, POGLUT3, MTCL2, NBPF15, ANP32B, COL5A1, NOTCH2, UBP1, GNB4, PXDC1, ERF, TMEM181, DCTN5, SHC1, MYADM, ADM2, LOXL2, RHOA, NDST1, AIDA, TBC1D9, COLGALT1, TUBB, ACTN4, ADSS2,
COPG1, PRKCSH, SRSF9, SLC71A2, MAGED4B, CRACD, NHS, PIAS3, RBM15B, EXT2, CHPF2, P3H1, MSTO1, RAB5A, SSH1, KLHL9, NLGN2, TM9SF4, INHBA, KDELR3, TCF3, SLC36A4, FBXO17, EFNA4, GPC6,
POLR2A, DACT1, RAI14, FUBP3, KIF7, RYBP, HNRNPUL1, SGPL1, NRM, AP3M1, CD276, ATP1B3, SERTAD2, PTPN13, SMARCD1, MEX3C, SERPINH1, ALDH1L2, EDIL3, FOXO3B, SEPTIN11, KLHL42, PCGF2, ARHGDIA, ZFP69B

Transcription factor: CREB3L2 (cAMP responsive element binding protein 3 like 2)
